# TP-051

Organism: Homo sapiens
Source: Probes & Drugs

Targets (4):
- ADRA1D (adrenoceptor alpha 1D): biochemical pActivity 5.12
- DRD3 (dopamine receptor D3): biochemical pActivity 6.03
- DRD4 (dopamine receptor D4): biochemical pActivity 5.91
- FFAR1 (free fatty acid receptor 1): biochemical pActivity 7.7; cellular pActivity 7.7
